GO term: MutSalpha complex
Species: Gallus gallus
Database: Gene Ontology annotations
Description: A heterodimer involved in the recognition and repair of base-base and small insertion/deletion mismatches. In human the complex consists of two subunits, MSH2 and MSH6.
Identifier: GO:0032301
Synonyms: MSH2/MSH6 complex
Parent terms: is a mismatch repair complex; is a nuclear protein-containing complex
Aspect: cellular component
Evidence codes: IBA biological aspect of ancestor; IEA electronic annotation

Genes annotated directly (3):
- MSH2 (mutS homolog 2): part of, IBA; IEA
- MSH6 (mutS homolog 6): part of, IBA; IEA
- SGF29 (SAGA complex associated factor 29): part of, IEA
